Organism: Mus musculus
Source: Gene Ontology annotations
Aspect: biological process
Evidence codes: IBA biological aspect of ancestor; IDA direct assay; IEA electronic annotation; IMP mutant phenotype; ISO sequence orthology; ISS sequence or structural similarity

Genes annotated directly (24):
- Abcg2 (ATP binding cassette subfamily G member 2 (Junior blood group)): acts upstream of or within, IMP (occurs in hepatocyte) PMID:23954234
- Bcl2l13 (BCL2 like 13): acts upstream of or within, IMP PMID:39580803
- Cox10 (heme A:farnesyltransferase cytochrome c oxidase assembly factor 10): acts upstream of or within, IMP PMID:16103131
- Dnm1l (dynamin 1-like): acts upstream of or within, IMP (occurs in fibroblast) PMID:20038678; IMP (occurs in fibroblast) PMID:22493254; ISO | involved in, IMP PMID:22265414; IMP PMID:23283981; IMP PMID:29853636; ISS; 3 more
- Dram1 (DNA-damage regulated autophagy modulator 1): acts upstream of or within, IDA PMID:32582984
- Fis1: involved in, IMP PMID:23283981; IEA; ISS; IBA; 1 more
- Gdap1 (ganglioside-induced differentiation-associated-protein 1): involved in, ISS; IBA; IEA; ISO
- Ggnbp1 (gametogenetin binding protein 1): involved in, IDA PMID:19208545
- Gm55359: involved in, IEA
- Gtpbp8 (GTP-binding protein 8 (putative)): involved in, ISS; IEA; ISO
- Lpin1 (lipin 1): involved in, IDA PMID:21397848
- Mdrl: acts upstream of or within, IMP PMID:25057983
- Mff: involved in, IMP PMID:23283981; IDA PMID:30059978; ISS; ISO
- Mief1: involved in, ISS; IEA; ISO
- Mir361 (microRNA 361): acts upstream of or within, IMP PMID:25057983
- Mtfp1: involved in, ISS; IBA; IEA; ISO
- Mtfr1: involved in, ISS; IBA
- Mtfr1l: involved in, IBA
- Mtfr2: involved in, IDA PMID:20568109; IBA
- Mul1: involved in, ISS; IEA; ISO
- Ppp2r2b (protein phosphatase 2, regulatory subunit B, beta): involved in, ISO
- Prkn (parkin RBR E3 ubiquitin protein ligase): involved in, ISS
- Slc25a46 (solute carrier family 25, member 46): acts upstream of or within, ISO | involved in, ISS; IBA; IEA; ISO
- Ucp2: involved in, IMP PMID:26919426

GO term: mitochondrial fission
The division of a mitochondrion within a cell to form two or more separate mitochondrial compartments.
Identifier: GO:0000266
Synonyms: mitochondrial division
Parent terms: is a mitochondrion organization; is a organelle fission
Child terms with annotated genes: mitochondrial membrane fission (2)
